# metabolism

Organism: Homo sapiens
Source: Harmonizome dataset GeneRIF Biological Term Annotations
Set type: biological term
Association: gene-biological term associations from literature-supported statements describing functions of genes
Measurement: association by literature curation

The chemical reactions and pathways, including anabolism and catabolism, by which living organisms transform chemical substances. Metabolic processes typically transform small molecules, but also include macromolecular processes such as DNA repair and replication, and protein synthesis and degradation. (Gene Ontology, GO_0008152)

Genes (1107):
NR1H2, G6PD, PRKCD, PLA2G2A, SNCA, IYD, CUBN, TGFBR3, TAFAZZIN, CYP4V2, EPO, THADA, RETN, SORT1, CXCL14, VKORC1, RBP2, CYP21A2, ZCCHC8, SLC27A5, FADD, DDAH1, PARP10, GIPR, POT1,
CDKN1B, ATAD3A, NR3C1, AS3MT, SDHB, CANT1, HSD17B2, ITIH5, ABCG1, SLC27A1, PON1, CYP7B1, AQP3, CYP2C8, ARRB1, ALOX5AP, VAT1, SERPINC1, HABP2, SLC2A11, CMA1, TRIM21, DHRS4, TRPM8, HEY1,
FFAR1, TCF7L2, FHIT, TRIM63, TMEFF2, CNR2, SLC2A4, MPV17, G3BP1, FADS1, TSPO, CETP, NR0B2, HDAC6, RICTOR, FBXW7, LTA4H, IFNL3, MEF2A, PLA2G4A, TRGV9, APOBR, MIR210, HAMP, MTTP,
ACADS, ASAH1, PRKAG3, HYAL1, CYP2S1, TH, HADHB, AKR1C2, PKLR, PML, DYT7, ANGPTL4, MIR143, HBA1, DPYD, MTHFD1L, PNPLA8, FTH1, NPW, SGMS1, MIR33A, ERCC6, ADH1C, ENDOV, THAP1,
MTR, BMPR2, EPCAM, OXTR, LIPE, ECD, BLMH, VPS13C, IRS1, GRK2, CD40, ETHE1, LTC4S, PLA2G7, APOM, SDHA, G6PC1, MIR26A1, AGK, TMPRSS6, SLC6A4, KDM8, ADORA1, CYP2W1, STN1,
CYP1A1, UGT1A, IL6ST, VCAM1, DCN, MEIS1, PRKAA1, EGFR, LCN2, DRD2, SULT1A3, GCKR, NAT2, PPARG, AGXT2, ADA, CREB3L3, FABP4, PKM, HK1, MELTF, MED25, ADGRV1, CFLAR, CLN5,
NCOA3, ADM2, HNF1A, DHFR, LMNA, EIF4A3, C1QBP, NDUFS4, CSH2, LTBR, SLC22A13, ACO2, TP53, APOA1, ESR2, SOD2, AHSG, ACTA2, GRB10, SULT1E1, EIF2S1, PRKAB1, AR, C1QC, MTHFD1,
ACSS2, STMN1, ADCY5, NLRP3, DVL3, GSTM1, TWIST1, STRA6, PRKCA, ACAA2, TRPV5, ELOVL7, LEP, NRF1, COMMD1, TSHR, NPAS3, CYP2C9, TEN1, TIMP3, CX3CL1, XRCC6, LCAT, DDX17, DHRS7,
FTMT, PRKCZ, RENBP, THBS1, FUS, PSMA3, CELA3B, CYP51A1, ATP7A, MIR17HG, UGT2B15, KCNQ2, UQCC2, CYP11A1, KIT, MUC5AC, GPER1, CBFA2T3, RELA, EP300, MIR223, CEP89, RBP4, ADH7, SLC22A4,
PDK1, PTPN11, MRTFA, SLC19A1, SLC1A2, BRCA1, PTGS2, SLC25A27, FBXL2, CYP26A1, CREB3L4, ITGAX, MMADHC, IL17A, IGF1, LYN, CILP, GH1, FBP1, RUNX1, UCP1, MIR30C1, CYP2E1, KLF16, CYGB,
IDH1, DDX39A, KHK, TCN2, PGRMC1, ITPR2, OPRM1, CHGA, BDNF, BRS3, ALPG, PLIN1, TMEM18, NUAK2, VIM, FOXP3, HLA-G, CTSL, FH, CYP3A5, MTRR, ADRB3, SRY, ANXA2, HTR1B,
CIP2A, TSC2, WT1, FLG, CHEK2, AQP9, NIPAL4, SERPINE1, SHMT1, MIR34A, SOCS7, MYBBP1A, IL15, TLCD3A, UGT1A10, TNFSF14, SFRP5, GHSR, MTOR, TPI1, ABHD5, GYS1, CER1, NPPC, CYP19A1,
TRPV6, TNFRSF11B, HSD11B2, ATM, KCNJ11, HSPA4, BID, ADORA2B, NDUFS1, IGF2, FMO3, SGPL1, HDAC5, AMACR, CASP3, PEPD, CRP, MUC1, ALDH5A1, EPOR, ETS1, PROM1, LIPC, FAM3A, UGT1A4,
BECN1, SRFBP1, LONP1, ACAT2, CYP2A13, COL3A1, STAT1, RAD50, PPARD, SLC2A5, TCF3, IFNA1, TIMP2, TNFSF10, CYP2C19, UGT2A1, NUCLEOLIN, CHST6, GSTO2, ANGPTL3, BGN, ADAM17, CCHCR1, RALBP1, IREB2,
FABP1, POR, WWOX, CYP7A1, NPC1L1, NR1D1, SARDH, NPC1, ADAMTS4, ATG14, ADSL, PIK3CG, UGT1A1, ORAI1, LPL, IDH2, ABCA7, MAOA, HPCA, TNFAIP6, NAMPT, PER2, PIK3CB, TRPC5, GSK3B,
DEPTOR, SLC1A3, PSEN2, HNRNPA2B1, NT5C1A, SCD, RHBG, ABCA8, MC4R, PTPN1, SLC28A2, ENPP1, GCK, NR5A2, OGT, RAI1, EGLN3, CBL, SLC39A8, SERPINA12, NOP53, FGF21, LOXL4, GLDC, MPO,
MBNL1, DCP2, ABCB11, PDE3B, GBA1, ACSL3, NODAL, KL, TXNIP, MEP1A, ALYREF, RARB, GCH1, SLC16A2, ADIPOR2, KRT8, ALDH2, MUC2, APOA2, SMAD3, MSTN, DHCR7, IL1B, MCL1, INSR,
UGT1A8, RUNX2, RXRA, NR1H3, ENTPD5, IRF1, ACE2, PLAAT4, ACTN4, BRAF, STARD4, SLC22A5, RPIA, ARV1, PARK7, APOC3, SLC2A3, PYY, FMR1, MICU1, CRTAC1, FADS3, BCHE, RORA, LAG3,
PDK4, UGT2B10, UFD1, POMC, BSCL2, ARG2, S100A8, APOD, CHKA, PRKN, ALOX5, FN1, PDHX, TNMD, APOA5, CYCS, CASR, FABP2, LDLR, HCRT, DCK, MOGAT2, NT5E, ACOD1, AMFR,
PGM1, ELOVL6, CD36, CPT1C, GCLC, ACAD9, DAO, ABCG5, BCL3, PTGS1, SREBF1, HTT, SHC1, MGLL, ISCU, ABCA1, EPHB6, ABCG2, GSTO1, MIRLET7D, AK2, GHRHR, DAOA, HSD17B3, MIR122,
PNN, BMP15, USP28, ANXA1, NF1, BPI, TNNT1, TFRC, GIP, ALB, TRIB1, GSK3A, ANKH, CCN2, MMACHC, CCKBR, HNF4A, APOC1, PPARA, PFKFB3, ENTPD1, ETV6, GM2A, GSTT1, SPHK1,
SEC14L1, FNDC5, ATRN, SELENOP, SQOR, ACSF3, APLN, TIAL1, PPARGC1A, DUSP12, SMARCD3, CST3, EDF1, NTF3, CYP2D6, NEWENTRY, ALOX15, ITGB3, PTGES, CYP1A2, ADORA2A, MTNR1B, SLC23A1, SLC25A20, ATF6,
AKR1B10, TGM2, EPM2A, CHUK, SAT1, CERS1, PANK2, CERS3, FASN, FGF6, XPC, FMO1, PTEN, KEAP1, CX3CR1, BIRC5, DIO2, ARNT2, SERPINA3, XRCC5, HTRA2, CYP3A4, KCNQ1, ALDH1A3, CKB,
HERC2, GPX4, EDN1, ARRDC3, INSIG2, SLC2A8, RECQL4, GFUS, DHCR24, SRR, IGFBP1, CPT1A, MYBPC1, MRE11, FBXL5, UPF1, COL6A4P1, OXT, YY1, ELAVL1, EGR1, SLC40A1, TIMP1, SESN3, FGF23,
SLC16A11, IGFBP6, GPX7, DHFR2, STXBP1, PGR, GNAS, SLC27A3, NR1I3, APOF, DRD4, DGKZ, TSTD1, PTGER4, TRDV2, TARDBP, EGLN1, IPMK, SERTAD2, TBL2, FAH, IL10, BBC3, CXCL16, TLR4,
MIR378A, PLAAT2, SLC25A4, PAPSS2, FTO, LRP1, KRAS, CYP17A1, PTH, NUP214, TXN, RARRES2, TM6SF2, OLR1, APOO, NTRK3, MAPK7, CYP27B1, SH3YL1, PQBP1, BSG, TRIB3, FKBP1A, AKT1, EPHB4,
CCAR2, VHL, TREM2, MFN2, CPM, SLC39A14, AMPD1, LPCAT1, PDK2, PDXK, FXN, FLNA, MIR33B, TERT, RBP1, GH2, PCK2, APOA4, NOX1, PAX6, ESRRG, HSPA1A, ADH1B, H3C15, ACACB,
PARP1, PNP, SDR16C5, UCP3, UGT1A9, PAK1, COIL, BACE1, MT-TL1, EPHX1, PCSK9, BNIP3, SDC1, KCNMA1, GSTZ1, IKBKB, RPS6KB1, ATP5MK, ADH4, MIR125B1, LRP5, NHLRC1, NFE2L2, PEMT, CLN6,
UCP2, PDK3, STK11, HES1, NUDT12, SLC2A1, FN3KRP, RPS6KA1, KMO, HNF1B, IGFBP3, CYP2B6, PINK1, OSBPL2, KCNQ3, APP, SIRT6, HSD17B11, LRP4, PFKP, LIPG, POU1F1, GPT2, DUSP29, DRD1,
PSAT1, DEK, SYNJ1, CYP2A6, SIGMAR1, INS, CTSS, C1QTNF3, CRYAB, PLA2G10, SOD1, CTC1, AIFM1, USF1, HNRNPD, APOE, CLOCK, GPAM, THRB, APOC4, IL2, CYP2J2, IL18, NR1H4, ARRDC4,
GBA2, GLTP, HGF, GPLD1, SULT2A1, CHI3L1, ADM, NR4A1, RHCG, CHGB, CSF1, CYP4F3, CES1P1, ACTB, CYP2A7, GLS, NR1D2, ACADVL, GLCE, SLC23A2, SLC25A29, CEBPA, IDE, GPBAR1, AGT,
HJV, PDX1, GSTP1, LMBRD1, MBL2, KLC1, EFNB2, ACSL1, MMP3, ORAI3, FADS2, LRP2, ADIPOR1, NR4A3, IGF1R, MMP9, EHHADH, PICALM, NCOA6, MYC, ABCC2, S100A12, SIRT3, NR5A1, LRP6,
LHCGR, CBS, ETNPPL, KHDRBS1, TRPC3, SLC10A2, VEGFA, CLEC7A, AWAT2, SIRT1, HTR2A, STAR, PCOLCE, MTAP, PRDX1, TFE3, CPEB1, BAG1, PLTP, TOR1A, COL11A1, CNR1, BCAP31, CPT2, MAPK14,
MT-ND1, WNT1, SOST, RDH12, ACADM, KLF2, CTNNB1, PLCG1, PRDX6, LRRTM3, TMBIM6, GCG, CRH, FTCD, TRAF4, STARD5, HTN3, HSD11B1, HPRT1, HK2, HMGCR, BMP6, AKAP12, MIR192, CDKN1A,
BGLAP, YAP1, TREX2, SLU7, DBI, VEGFB, HSD17B10, ALPL, GDPD5, MCTS1, MLYCD, ADAMTS5, HMGA1, MLXIPL, ADH1A, GRN, PNPLA3, ITGAV, GHR, RPA4, LEPR, HEXA, THBS2, MACROH2A1, BHMT2,
SIRT2, GGT2P, FGF19, TMEM8B, HEMK2, KLF15, RGS5, CRY1, PCSK1, SF1, SHBG, SORD, C3, BCLAF1, PTH1R, CD320, TNNT2, SOCS3, FABP5, INHBA, PSEN1, ITLN1, HDAC1, ESRRA, MEPE,
AKR1C3, IL4R, PPARGC1B, PLEKHA8, SLC3A2, DCTPP1, AKR1C4, CES1, CREB1, SLC1A5, ABCA4, STIM1, TIA1, MMP2, ITPA, SLC48A1, ICAM1, MIR26A2, CNGB3, KLF4, NR1I2, AKR1C1, CES2, PIN1, HFE,
MITF, COMT, VDR, PFKFB2, PRKCE, NQO1, CEACAM1, TNF, TKT, F3, AHR, CYP46A1, FHL2, DRD5, IDO1, IL13, TPMT, IFNG, MT3, MIR144, LPA, TNNI3, SGMS2, PTHLH, FAM3B,
NRIP1, SOD3, ANGPTL8, S100A9, CAND1, OSBPL1A, MMP10, LECT2, GNMT, TNFRSF11A, CIDEC, TNFSF11, OPA1, COX10, EPAS1, BCO1, SLC2A2, RSAD2, SLC11A2, UGT3A1, CYBRD1, NBN, PANK4, ABCG8, ATAD3B,
CNDP1, UBIAD1, TRPV4, FOXQ1, TKTL1, FYN, XDH, AGTR2, CGA, FGFR4, ALOX12, CSH1, NFKB1, PARG, MTHFR, MIR106B, IL17RA, FOXO1, HSF1, FOXC2, ALDH3B1, CRNDE, CYP24A1, LYVE1, SLC30A8,
ACE, HIF1A, PKP3, ESR1, DPP4, CYP3A7, PNPT1, MIR27A, KRT18, PNPLA2, SAA1, RPA1, TF, NOS3, UGT2B7, FLCN, PIK3CA, CFTR, GCGR, CDKN2B-AS1, CS, ARG1, HNRNPA1, FGFR3, HSD17B7,
SERPINA1, IL6, CDH13, NADSYN1, CAMK2B, CAV1, GREM1, ATP5IF1, GRB2, HSD17B1, CYP11B2, STARD3, ORAI2, SMO, COL2A1, PRKACA, TPM1, CCL2, CLN8, CAPN10, CPT1B, LPIN1, DNM2, SARNP, CYP27A1,
STAT5B, KLF6, MAPK9, GHRL, XRCC1, CAMK4, NPY, PRKAR1A, MIR125B2, LDHA, NDUFC2, AZGP1, AQP7, B2M, MGP, SREBF2, AKR1A1, ARL2BP, SLC2A9, SPP1, PLIN2, AKR1B1, CNGA3, CP, INSL3,
BCAT1, TGFB1, ATP7B, OSBPL11, DDT, FN3K, SLCO1B1, HTR1A, CYP1B1, ACLY, TP73, ADIPOQ, RFC1, ABCB1, BAD, DHX9, APOB, ME2, LPCAT2, APBA1, SRC, PHGDH, GLS2, SLC7A1, GC,
MAPT, SCARB1, ABCC8, FAS, ACTN3, MMS19, TNFRSF1A
